CXCR2
Homo sapiens, miEAA, miRTarBase mature

microRNAs (17):
- hsa-miR-1306-3p
- hsa-miR-22-3p
- hsa-miR-29a-5p
- hsa-miR-3187-3p
- hsa-miR-3194-5p
- hsa-miR-335-5p
- hsa-miR-411-5p
- hsa-miR-4293
- hsa-miR-4435
- hsa-miR-4524b-3p
- hsa-miR-4701-5p
- hsa-miR-548s
- hsa-miR-588
- hsa-miR-6802-3p
- hsa-miR-6823-5p
- hsa-miR-6832-5p
- hsa-miR-6849-3p
